Organism: Homo sapiens
Source: ChEA3 tissue library, all tissues
Content: genes co-expressed with the factor in samples of this tissue

Co-expressed genes (300):
NDST4, HMGN1P24, OR2A1, AC092835.2, IGSF11, MMP21, RAB40AL, CRYBA1, UBE3D, REV1, AKR1B15, RAD51B, SLC30A9, EFCAB3, ZNF542P, ZNF33A, STK33, OLA1P3, KCNV1, INTU, SPATA6L, HTN1, CFAP69, TIGD1, ARL17A,
WDR59, ZNF300P1, CEP97, ZNF470, WSB1, AP002962.1, AL023806.1, WTIP, CCDC169, PCDHA4, AGO1, CCDC122, AC008072.1, ACOT11, CTC-535M15.1, ZNF670-ZNF695, RP11-307A17.2, LINC02898, FGF13, ZNF662, HSF2, PDE6A, AP4S1, RP4-734P14.4, PGBD2,
RP11-455G16.1, EYA3, CNTNAP3P5, PHKB, ZRANB3, IGFL4, ASPA, NXNL2, RSPRY1, DNM1P51, TPH2, ZNF667, FBXO15, DYNAP, HTRA4, ALG11, CTC-454I21.3, CCDC90B, EFCAB12, PHYHIPL, XRCC2, RPAP2, TMC2, CNTNAP3P1, TSLIG3C,
RP11-453N18.1, ZNF519, EFCAB6, RP11-536C10.3, KLHL28, CCDC125, ZC3H11D, INO80C, CA14, ZNF471, PROKR2, NOPCHAP1, FAM228B, CCDC30, LHFPL5, TMEM182, THOC2, AC006116.27, ERVW-1, TEX9, CCDC144A, PFN2, PPIP5K2, APOL4, CYB5R5,
DCAKD, ASB3, MTRFR, ABCA5, FRK, C18orf32, LDHAL6CP, MBD5, ZNF253, ZNF969P, CHRM5, CRYBA2, RP11-551L14.4, MCF2L2, TCAF2, C12orf76, ZNF224, RP11-646I6.3, RP5-1063M23.3, GSTA4, TEX35, CRYBB2P1, MLLT11, SRD5A1, AMN1,
RP1-76C18.1, APC, ZNF280D, TOGARAM2, CLN5, RP11-406H23.5, TCF4, NCMAP, PRDM7, CATSPERG, ARHGAP28, CTD-2554C21.2, ZNF714, ZNF555, DNAJC24, OR7A5, FAM241A, PATE4, EPB41L4A, ZSCAN30, GLB1L3, ZNF665, CCDC32, ZDHHC15, PCDHB16,
KIAA1328, CTD-2192J16.17, FAM47E, SLC22A25, OPRD1, PAAF1, MEIOC, NREP, ADAMTS16, CCDC148, TTC7B, C12orf60, UFM1, SHISA9, CFAP92, GLIPR1L2, ZNF74, ZNF385C, CNOT9, TUBA1A, CYB5R4, AC156455.2, SULT1C5P, AC007326.1, SHC4,
ZNF292, SLC16A14, FKBP7, REXO1L1P, ZNF37A, TOGARAM1, LINC00680, N4BP2L2, DDHD1, TMEM212, PKD1L2, MIPOL1, UGGT2, ZNF100, FSIP2, OR7D2, RP11-124L9.2, TCF23, CNEP1R1, SKP1, HLA-L, POU5F2, MAGI2, TM2D3, ADAMTSL3,
SPTLC3, SAE1, ANKRD46, CXADR, THUMPD1, RP11-484L7.2, KIAA2012, CCDC38, TRIM27, NDUFV2P1, ZNF91, TMEM192, HELB, ATG10, RP11-526A4.1, ZC3H12B, EPPIN, ZNF773, INSL6, TPM3P9, POTEC, C2orf81, ZNF222, SRGAP3, GSG1,
ZNF382, RP11-325O24.2, SSBP2, GAPDHP24, PNPLA8, C2orf92, GSTO2, GALR1, RP11-586D19.1, ZC3H10, JAKMIP2, UNC79, PCDH17, KIFAP3, CAPS2, IQCF3, LIN7B, RP11-153M7.3, FAM221A, CTC-281F24.3, ORC4, HTN3, RGPD5, PDHA1P1, ZNF674,
TMEM213, ZNF280C, NKIRAS1, ZFP82, EFHC1, C1orf56, KCNC4, REEP1, KCNMB1, UTS2B, ZNF154, LINC02210, FERP1, LCLAT1, EFCAB5, TBC1D32, GNG2, RP11-749H20.3, RNFT2, KCNE4, POTEM, KIR3DX1, MTND4P30, ZNF713, DNAJA1,
HINFP, ANKRD20A19P, STRC, MAP2, FXYD6, RASEF, JAK1, ANKLE1, ADAM32, BRD3, FCRL5, B4GALNT2, ZNG1F, SLFN12L, RP11-568K15.1, C4orf36, EYS, RP5-1000K24.2, FLVCR1, ZNF675, ZBTB8B, DNAJC28, SLC14A2, DHFR2, ASTN2

Transcription factor: ZNF585A (zinc finger protein 585A)
